# chr18 10782909 10785552

Organism: Mus musculus
Source: miEAA, miRBase Cluster precursor

microRNAs (3):
mmu-mir-133a-1 mmu-mir-1a-2 mmu-mir-1b
